# skeletal muscle satellite cell differentiation

Organism: Xenopus tropicalis
Source: Gene Ontology annotations
Aspect: biological process
Evidence codes: ISS sequence or structural similarity

The process in which a relatively unspecialized cell acquires specialized features of a satellite cell.

Genes annotated directly (1):
- megf10 (multiple EGF like domains 10): acts upstream of or within, ISS

Identifier: GO:0014816
Parent terms: is a skeletal muscle cell differentiation
